# bipolar cellular bud site selection (GO:0007121)

Organism: Saccharomyces cerevisiae
Source: YeastEnrichr library GO Biological Process 2018
Set type: genes annotated to a Gene Ontology biological process

Genes (16):
ATC1, BUD2, BUD5, BUD6, END3, MYO3, MYO5, PAN1, PEA2, PEF1, RSR1, SLA2, SPA2, SPH1, STE20, VRP1
